Organism: Homo sapiens
Source: Enrichr library BioPlex 2017
Set type: proteins that physically interact with the named protein or belong to its complex
Resource: http://bioplex.hms.harvard.edu/

Genes (19):
- GGT7 (gamma-glutamyltransferase 7)
- DOCK5 (dedicator of cytokinesis 5)
- AZIN2 (antizyme inhibitor 2)
- YBEY (ybeY metalloendoribonuclease)
- PLAUR (plasminogen activator, urokinase receptor)
- PCDHA4 (protocadherin alpha 4)
- TOMM22 (translocase of outer mitochondrial membrane 22)
- THBS3 (thrombospondin 3)
- KBTBD4 (kelch repeat and BTB domain containing 4)
- FUZ (fuzzy planar cell polarity protein)
- TENT5A (terminal nucleotidyltransferase 5A)
- AVIL (advillin)
- WDFY3 (WD repeat and FYVE domain containing 3)
- SKP2 (S-phase kinase associated protein 2)
- IARS2 (isoleucyl-tRNA synthetase 2, mitochondrial)
- CDH19 (cadherin 19)
- SNX21 (sorting nexin family member 21)
- NPRL3 (NPR3 like, GATOR1 complex subunit)
- IL17RA (interleukin 17 receptor A)

Set: DDX11
